Organism: Homo sapiens
Source: Harmonizome dataset GO Biological Process Annotations 2025
Set type: biological process
Association: gene-biological process associations from curated gene annotations
Measurement: association by literature curation

Genes (7):
VRK2 ZBP1 PYDC1 OTUD4 IL6 IL1RN ZNF675

Set: regulation of interleukin-1-mediated signaling pathway
Any process that modulates the frequency, rate or extent of interleukin-1-mediated signaling pathway. (Gene Ontology, GO_2000659)
Link: http://amigo.geneontology.org/amigo/term/GO:2000659
